hyperkalemic periodic paralysis
Xenopus laevis, Alliance of Genome Resources disease annotations

An autosomal dominant familial disorder which presents in infancy or childhood and is characterized by episodes of weakness associated with hyperkalemia. During attacks, muscles of the lower extremities are initially affected, followed by the lower trunk and arms. Episodes last from 15-60 minutes and typically occur after a period of rest following exercise. A defect in skeletal muscle sodium channels has been identified as the cause of this condition. Normokalemic periodic paralysis is a closely related disorder marked by a lack of alterations in potassium levels during attacks of weakness. (Adams et al., Principles of Neurology, 6th ed, p1481)

Identifier: DOID:14451
Synonyms: adynamia episodica hereditaria; Adynamia Episodica Hereditaria with or without Myotonia; Familial Hyperkalemic Periodic Paralysis; Gamstorp Disease; Gamstorp Episodic Adynamy; HYPERKALEMIC PERIODIC PARALYSIS TYPE 1
Parent terms: is a familial periodic paralysis
Evidence codes: IEA electronic annotation

Associated genes (2):
- scn4a.L (sodium channel, voltage gated, type IV alpha subunit L homeolog): implicated via orthology, IEA based on SCN4A (Hsa)
- scn4a.S (sodium channel, voltage gated, type IV alpha subunit S homeolog): implicated via orthology, IEA based on SCN4A (Hsa)
